positive regulation of reactive oxygen species metabolic process (GO:2000379)
Mus musculus, miEAA, GO Annotations indirect mature

microRNAs (81):
- mmu-miR-3971
- mmu-miR-466k
- mmu-miR-19b-3p
- mmu-miR-467f
- mmu-miR-20a-5p
- mmu-miR-466l-5p
- mmu-let-7b-5p
- mmu-miR-1192
- mmu-miR-211-5p
- mmu-miR-93-5p
- mmu-miR-200b-3p
- mmu-miR-15a-5p
- mmu-miR-466o-3p
- mmu-miR-324-3p
- mmu-miR-200c-3p
- mmu-miR-150-5p
- mmu-miR-124-3p
- mmu-miR-669f-3p
- mmu-miR-377-3p
- mmu-miR-675-3p
- mmu-miR-17-5p
- mmu-miR-297a-5p
- mmu-miR-466p-5p
- mmu-miR-466i-3p
- mmu-miR-344e-3p
- mmu-miR-10b-5p
- mmu-miR-543-3p
- mmu-miR-196a-5p
- mmu-miR-466a-5p
- mmu-miR-495-3p
- mmu-miR-201-5p
- mmu-miR-29a-3p
- mmu-miR-196b-5p
- mmu-miR-465b-3p
- mmu-miR-9-5p
- mmu-miR-138-5p
- mmu-miR-340-5p
- mmu-miR-511-3p
- mmu-miR-466q
- mmu-miR-410-3p
- mmu-miR-297c-5p
- mmu-miR-297b-5p
- mmu-miR-465c-3p
- mmu-miR-466i-5p
- mmu-miR-1933-3p
- mmu-miR-3097-3p
- mmu-miR-106b-5p
- mmu-miR-298-5p
- mmu-miR-29b-1-5p
- mmu-miR-466d-5p
- mmu-let-7e-5p
- mmu-miR-224-5p
- mmu-miR-141-3p
- mmu-miR-1187
- mmu-miR-204-5p
- mmu-miR-5119
- mmu-miR-27a-5p
- mmu-miR-343
- mmu-miR-466m-3p
- mmu-miR-23b-3p
- mmu-miR-425-5p
- mmu-miR-466e-5p
- mmu-miR-129-5p
- mmu-miR-362-3p
- mmu-miR-717
- mmu-miR-466f-3p
- mmu-miR-291a-3p
- mmu-miR-434-3p
- mmu-miR-291b-3p
- mmu-miR-329-3p
- mmu-miR-344d-3p
- mmu-miR-294-3p
- mmu-miR-31-5p
- mmu-miR-149-5p
- mmu-miR-465a-3p
- mmu-miR-295-3p
- mmu-miR-759
- mmu-miR-126a-5p
- mmu-miR-302d-3p
- mmu-miR-301b-3p
- mmu-miR-1198-5p
